Organism: Gallus gallus
Source: Gene Ontology annotations
Aspect: biological process
Evidence codes: IBA biological aspect of ancestor; IEA electronic annotation

Genes annotated directly (1):
- GPLD1 (glycosylphosphatidylinositol specific phospholipase D1): involved in, IBA; IEA

Genes annotated directly: involved in, IBA (8):
- MIA2 (MIA SH3 domain ER export factor 2)
- MIA3 (MIA family member 3, ER export factor)
- MON1A (MON1 homolog A, secretory trafficking associated)
- SVBP (small vasohibin binding protein)
- TANGO2 (transport and golgi organization 2 homolog)
- TMCO7 (transmembrane and coiled-coil domains 7)
- TMEM167A (transmembrane protein 167A)
- TVP23A (trans-golgi network vesicle protein 23 homolog A)

Genes annotated directly: involved in, IEA (9):
ABCA1, BLOC1S6, ERP29, FGG, HPS6, NFKBIZ, PTRF, SEL1L, SNCG

Further genes annotated to more specific terms (21):
ADCYAP1, CPLX1, CPLX3, EDNRB, FAM3B, FSHB, FSHR, HNF1A, HNF1B, MAFA, NAGPA, PARK7, PTPRN, RAB11FIP2, RAB3A, SELENOT, SLC30A8, SNX19, STX1A, VIP, WLS

GO term: protein secretion
The controlled release of proteins from a cell.
Identifier: GO:0009306
Parent terms: is a protein transport; is a secretion by cell; is a establishment of protein localization to extracellular region; is a protein localization to extracellular region
Child terms with annotated genes: renin secretion into blood stream (1); insulin secretion (17); secretion of lysosomal enzymes (1); Wnt protein secretion (1); prolactin secretion (1)
